Organism: Macaca mulatta
Source: Gene Ontology annotations
Aspect: molecular function
Evidence codes: IEA electronic annotation

Genes annotated directly (2):
- HSP90AA1 (heat shock protein 90 alpha family class A member 1): enables, IEA
- SRP72 (signal recognition particle 72): enables, IEA

GO term: TPR domain binding
Binding to a tetratricopeptide repeat (TPR) domain of a protein, the consensus sequence of which is defined by a pattern of small and large hydrophobic amino acids and a structure composed of helices.
Identifier: GO:0030911
Synonyms: tetratricopeptide repeat domain binding
Parent terms: is a protein domain specific binding
